Organism: Rattus norvegicus
Source: miEAA, GO Annotations indirect mature

microRNAs (2):
rno-miR-133a-3p, rno-miR-133b-3p

microRNA set: positive regulation of brain-derived neurotrophic factor receptor signaling pathway (GO:0031550)
